Organism: Homo sapiens
Source: Harmonizome dataset DisGeNET Gene-Disease Associations
Set type: disease
Association: gene-disease associations curated from genetic association studies
Measurement: genetic association by data aggregation from genome-wide association and other genetic association studies

Genes (11):
- RIPPLY2 (ripply transcriptional repressor 2)
- RECQL4 (RecQ like helicase 4)
- GREB1L (GREB1 like retinoic acid receptor coactivator)
- FGF20 (fibroblast growth factor 20)
- ITGA8 (integrin subunit alpha 8)
- OCRL (OCRL inositol polyphosphate-5-phosphatase)
- RET (ret proto-oncogene)
- LFNG (LFNG O-fucosylpeptide 3-beta-N-acetylglucosaminyltransferase)
- MESP2 (mesoderm posterior bHLH transcription factor 2)
- DLL3 (delta like canonical Notch ligand 3)
- HES7 (hes family bHLH transcription factor 7)

Gene list: Fistula Of Genitourinary Tract
Link: https://www.disgenet.org/browser/0/1/0/C0853877
